ACP6 (Homo sapiens): relations recorded in curated interaction databases

ACP6 interacts with ABAT (BioGRID) [PMID 31536960]; ANXA5 (BioGRID) [PMID 31536960]; BOLA3 (BioGRID) [PMID 27499296]; C1QBP (BioGRID) [PMID 27499296]; CFL2 (BioGRID) [PMID 31536960]; CYCS (BioGRID) [PMID 27499296]; DHCR7 (BioGRID) [PMID 17353931]; DHX36 (BioGRID) [PMID 17353931]; ECH1 (BioGRID) [PMID 27499296]; ECI1 (BioGRID) [PMID 31536960]; ERH (BioGRID) [PMID 17353931]; FAM9B (IntAct/BioGRID) [PMID 24722188]; GNG7 (IntAct/BioGRID) [PMID 16169070]; HMGCS1 (BioGRID) [PMID 31536960]; HNF4A (BIND) [PMID 14988562]; ILK (IntAct/BioGRID) [PMID 17353931]; LIMS1 (BioGRID) [PMID 17353931]; NADK2 (BioGRID) [PMID 35831314]; NME4 (BioGRID) [PMID 27499296]; NRDC (BioGRID) [PMID 27499296]; PMPCA (BioGRID) [PMID 27499296]; PMPCB (BioGRID) [PMID 27499296]; RGS10 (BioGRID) [PMID 17353931]; RSU1 (BioGRID) [PMID 17353931]; SDHAF3 (BioGRID) [PMID 27499296].
ACP6 interacts with SLC35F6 (IntAct/BioGRID/HPRD) [PMID 16169070]; STOML2 (BioGRID) [PMID 27499296]; SUCLA2 (BioGRID) [PMID 31536960]; SUCLG1 (BioGRID) [PMID 31536960]; SUCLG2 (BioGRID) [PMID 31536960]; TUBA1B (HPRD) [PMID 16169070].